MYOG (myogenin) (part 1 of 4)
Homo sapiens, GTRD 20.06

Method: at least one ChIP-seq meta-cluster of the factor in the promoter, -1000 to +100 bp from the transcription start site

Bound genes (11318):
RALGAPA1 TUBA3FP LINC00540 AC026726.1 ENSG00000267280 CROCCP3 SAV1 CEBPB ENSG00000276758 ENSG00000242440 HMCES DZIP3 LINC00870 LARGE1 RSPO2 SNRPB LINC01635 ENSG00000230182 FKBP3 CCDC197 DUSP19 CCDC146 RNF186 FAM219B ENSG00000245112
ENSG00000237874 RXFP2 AC007907.1 SMTN ENSG00000255780 DBNL WDR5B-DT NRIP3-DT ENSG00000248925 LRP10 RPL12 ENSG00000257905 ARF6 RALYL OS9 SYNJ1 RHOXF1-AS1 NR1I2 ENSG00000267530 AC117465.1 LOC105371279 LOC107984643 MTDHP1 FIBCD1 ENSG00000219159
AKAP8L ANKRD31 ARHGAP1 LINC00539 ENSG00000228512 ENTPD1-AS1 ZNF140 UFD1 RPL31 SYNPR-AS1 EIF4ENIF1 FN3KRP RPL23AP92 CLCN6 FLNB ERMARD FAM88B TTC7B DENND5A TADA2B ANK3 RHBDD3 COL1A1 DDX39B CFLAR-AS1
ZNF395 POFUT2 AURKAIP1 BTD LINC01704 NR3C1 ENSG00000267245 ENSG00000259035 MIR425 TRIM63 ENSG00000211676 LINC03121 LANCL2 TMEM43 LINC02901 ENSG00000247134 FDX1 MTTP WDR31 HOMEZ ASTE1 EMC1 RNA5SP399 ARHGEF25 MEF2C-AS1
ENSG00000217825 CCDC180 MIR4757 SH2B1 SMIM36 METTL26 ENSG00000251342 ELOBP4 C5orf34 RN7SL543P CDK13 THBS4 AC008840.1 AL357140.2 ENSG00000257303 SLC24A1 HSF1 PIP4K2C AC093904.1 LINC01504 PSMF1 NUP43 SEC63 AC023034.2 WDR74
SMYD3-AS1 ENSG00000242267 ENSG00000236818 LOC107984399 C8orf76 AC009961.1 ZNF675 ENSG00000226756 AC096669.1 MLLT10 ENSG00000274985 ENSG00000255270 MT-ND4L MORN5 ENSG00000263505 RN7SL127P TMEM138 TMEM141 ALDH6A1 AC114956.1 GSN ELAVL4 ENSG00000267765 KCNJ5-AS1 FBXL15
AC008897.3 TEKT4 AF213884.3 NEK8 TTC7A ENSG00000273297 PATL1 AHCYL2 H3C12 AL359233.1 TSPYL6 ACD GDAP1 PEF1 AC108058.1 YEATS2 HLCS PML GRID2IP EIF1AD MYBPHL PFKFB2 CENPP CYREN RN7SL751P
PTGES2 ITGA6 AC010761.6 RBMS3-AS2 HMGB1P36 ENSG00000268364 B3GALT6 HOMER1 ANKRD18B HERC5 GREB1L RARG AC068993.2 PCDH15 SLEAR CLTC ALDH3B1 LRP2BP ATP2C1 RPL24P4 ENSG00000229944 AMMECR1L ENSG00000257289 SLC1A3 EXD2
HAO2 SNTB1 RN7SL592P ASIC2 RGS14 RAMAC PREPL SUSD5 ENSG00000259349 KANSL1 HMGCR AC084824.3 THUMPD3 MCRIP2 ONECUT2 FRY PPP2R5D SNORD73A NRM VSTM2L STT3B AP1B1 AL445685.1 LINC01886 WWC2
LOC124904441 ZBED8L STARD13-AS BDH1 PLSCR2 PARN NR4A1 AL445471.2 LPP SNHG16 GALT HYOU1 C1orf159 ENSG00000279391 UNKL PLAGL1 NDE1 VPS51P1 SPATA1 CNOT2 POT1 CCDC88C CEACAM21 ENSG00000281620 SNORD114-15
ENSG00000250698 TERC SNHG25 MAMDC2-AS1 LOC105370792 ANK2 NPC2 ENSG00000267748 FASTKD1 ADA MT-TL1 ENSG00000277035 ENSG00000260290 RXYLT1 AC009951.5 KRTAP5-1 RALB MTND6P17 ETV3 ENSG00000260519 SLC39A13 RNU6-1300P USF3 LOXL1-AS1 RWDD2A
PPP1R37 LRIG3 ENSG00000267583 SNX24 AC211476.2 IKZF4 TM9SF4 UTP18 SH2D4A AXL OSBP FGFBP3-AS1 PLEKHG1 SMURF1 TCF19 IGF1 TMTC4 RNU6-112P GRM8 SH3TC2-DT TMEM79 LHX6 RNU6-925P CIMIP6 TTC16
CDIN1 PARVG ENSG00000272647 ANAPC16 ENSG00000260005 SNORD104 ZNF385D ENSG00000132832 G3BP1P1 AL157371.1 PTCH1 SLC51B RXFP4 ENSG00000253520 AC016257.1 ENSG00000234323 BCRP4 BHLHE40 SLC2A9 TGIF2 WDTC1 AC007491.1 AC015712.4 CLU ENSG00000277859
CDV3 CHP2 CECR2 BPHL ETNK1 PPP3CA ZBTB35 WFDC12 CLDND1-AS1 SPIDR NYAP1 CREBBP EFCAB6-DT SRD5A3-AS1 ZNF566 PEA15-AS1 CENATAC ROBO3 TENT5C ENSG00000234624 ZNF322 ACTR3 ENSG00000247199 PVT1 HNRNPC
FBXL17 RPL7AP5 ZKSCAN3 LPAR3 MTCO1P58 AMPD3 ZBTB18 GPR21 SH3TC1 TRAV17 ZNF624 RAB11FIP5 BBS10 DEK KLHDC10 CDC42SE1 RPL19P1 CDC42EP1 MID1IP1 TMEM167B ENSG00000283563 ENSG00000266774 ZNF793-AS1 SELENOTP2 SEC22B
PURB LINC00515 LOC105370781 RNU2-63P RAB11FIP1 SLC25A16 ENSG00000234356 MRPL32 CXCL8 AL138767.1 MSMP TRIM31 AC003682.1 AC006487.2 POLR2M ZNF189 LAMC1 SLC66A2P1 AC092745.1 LINC01961 AC091096.1 AC022079.2 OR6D1P GAD1 CFAP298
ERV3-1 AC092802.3 RPN2 INPP1 NMI ENSG00000269921 AC026583.1 RNU6-786P TTC28 LIPE TRIP13 PTS AC018521.2 ENSG00000184523 PIGB MPEG1 ENSG00000205794 ENSG00000257723 SYNE3-AS1 ZNF821 LINC00303 TBX22 ENSG00000252461 SLC7A7 ZNF577
PPT2-EGFL8 ZNF527 ALDH8A1 VGF IGKV1-8 LOC105370047 AP2A2 ITGA3 C12orf76 AC134772.1 AC007610.2 IVNS1ABP HACD3 ENSG00000233170 ECH1 MIR3939 FSCN3 LINC00365 NME4 HNRNPA3P11 RNF216P1 LONRF1 ITFG1 TNIP2 TNFSF10
RPS17 NHLRC3 ZCCHC10 EVPLL GLIS2 ENSG00000279939 CCNB1 SAMD4B HNRNPF ACIN1 MACIR XPC ENSG00000237298 ZP3 FBXL4 ZNRF3-AS1 FIZ1 AL137802.2 ARPC2 UBE2E3 ENSG00000235042 SAMD4A RNU6-399P TMEM167A DCAF12
ENSG00000226212 LRP5L FAM199X EID1 INTU ENSG00000228909 ENSG00000272752 NOL11 MIR7153 MAPKAPK5 ENSG00000280308 ZNF841 ARSB CCR5AS MANEALP1 PRMT1 AL158071.5 AL606760.2 CMC4 AC026471.1 CEP104 CRAT ENSG00000244541 CCL2 CROT
ENSG00000267149 RNU6ATAC20P PLEKHG5 PVALEF ENSG00000231353 PLK2 ANG AGAP1 CZIB FHL3 UQCC3 C6orf52 ENSG00000223884 FAABTP PHYH OGFR LIG1 ATP5MC2 AC020978.5 TMEM161B-DT BMP15 LOC107985645 ARHGAP26 MMS22L ZNF12
RWDD2B ENSG00000280333 ZACN HERPUD2-AS1 ENSG00000283485 PGGT1B GBA2 C1orf54 ENSG00000232135 AC023983.2 RNU11 SPRYD3 AC068205.2 ENSG00000241947 GNB1 ENSG00000256407 MAP1LC3B COPZ1 PNN LINC03007 ZBTB9 ENSG00000278966 SLC38A10 PUM2 RNA5SP212
TMEM254 RPL7P49 CPA1 OSBPL7 LHX1 PRRG2 PPP2CB CRYBG2 RNU1-15P NCOA3 LINC01550 SLC38A4-AS1 RBM38 L2HGDH ENSG00000264289 IQCH-AS1 ENSG00000229334 FIG4 AOPEP TUT1 AC007686.2 ENSG00000252238 VPS13C LINC00471 SERPINB2
MKRN1 SNORA64 ENSG00000250629 BRD2 TMEM109-DT RBM12B-DT AL138831.2 AUNIP BZW1 GTF2I JMJD1C NDOR1 GALNT16 SUGCT RPF1 CDC42EP2 SCUBE2 MIR659 DENND1A ENSG00000273299 RPL13P14 MT-TN ENSG00000224505 TRIM72 DYNLT2B
TSPAN4 MT-RNR2 SLC35H1 ENSG00000258675 BTBD3-AS1 TESK2 FUZ KMT2C TMPO-AS1 ENSG00000254762 LOC100507250 ENSG00000229498 ENSG00000119812 TRIM16 TVP23CP3 MAN1B1 PGF TMEM100 IMMP1L BBC3 ENSG00000273331 DMRTC2 DHCR7 CLPTM1 HSPA14
SAP30BP CHD9 ENSG00000226239 CALCOCO1 LINC01628 IGLV4-60 CLIC4 SELENON ANXA3 ZNF48 GALNT2 ENSG00000258999 ZFP69 ENSG00000231017 CHAD GTF2H4 SPTBN1 MAD2L2 RPL37A ADGRA3 CCDC136 GEMIN8 TMEM212 EOLA1 CDS2
BAG1 NSMAF C6orf120 MC3R SNORA50C C1QTNF3 GRPEL2 FNTB HSPE1P19 CTDSP2 ZNF888 MFGE8 PSMD10 ENSG00000251516 ENSG00000260455 PPFIBP1 ENSG00000230695 AC067960.1 TRIM44 RAB3D SFR1 MINK1 SRSF7 RNF10 ACACA
FAM234B PHF14 LINC01038 ENSG00000231728 ENSG00000267144 TSHZ1 RNF5 CYB561D1 OR2S1P IKZF1 ENSG00000224043 ENSG00000253695 AL031710.2 NSMCE1-DT AHCTF1 PTGR3 ENSG00000264575 OGDH AC084116.1 ZNF573 LRRC17 HCG18 RAB23 ZNF587 KCNN3
ENSG00000158169 ENSG00000233464 UBE2R2 AC132192.1 RPL21P26 LIMS1 ENSG00000266718 AC099753.1 SEMA3F ZNF45 ELL3 LDAH LOC101928392 RASL11A ENSG00000281311 PBX1 PIK3AP1 CYP51A1 ACOX3 SLC39A9 LINC02593 SLC41A2 PTPRD FAM110B ENSG00000266473
JOSD2 MC4R ENSG00000226147 RNU6-141P AC245140.2 DBH CEP85 DTNA-AS1 ENSG00000254314 PEBP1 AL358215.2 ENSG00000246451 ZNF263 TMEM260 HNRNPA3P12 SLC2A2 OCLN FAM114A1 NUDT17 ARHGEF37 ENSG00000276730 ADAP1 TMEM87B ABHD16A RMP24
F11 MYH3 RAB30 STK11IP ZSCAN2 SDC4 MIR148B SNORA63 PPP2R3A MIR4421 ENSG00000225039 ENSG00000215094 ENSG00000230492 HEXIM2-AS2 METAP1 PCSK6-AS1 CPB2-AS1 ENSG00000283659 ENSG00000234692 LMNB1 ARL4A MRPL39 LOC105370103 ENSG00000237092 RNASE4
ALDH1A1 AC008937.1 IGHV3-32 DCAF5 VSTM2A-OT1 DDX55 KANSL1L CA9 PLEKHH2 TSTD2 HTR4 ENSG00000256077 E2F4 ENSG00000248511 NTM PPP1R14A TRIM54 SSBP4 AL023284.4 MAGOH-DT HOXB13 CTIF ENSG00000259375 MARVELD3 ENSG00000260851
RNU6-135P CHAF1B AKR1D1 ENPP7P10 ZNF660 TMEM74 SSR1 DLEU2 DDX39B-AS1 ENSG00000237423 TMEM239 DYNC2I2 METTL6 KICS2 SELENOS GJD4-AS1 WAC ANKRD13B RPL32 ABCB1 GLIDR KDM2B ENSG00000259228 LOC100420247 MIR103A2
CD274 SMIM12 SLC5A10 NSD3 LINC00682 ENSG00000233691 PMS2 ENSG00000272476 SMOX MARCKS SAMD10 ENSG00000271991 ENSG00000265799 FAT1 ENSG00000176700 NACC1 GPR107 KRTCAP2 ARAP2 NKX6-1 HID1 CDKN2AIP RNU7-30P AP001267.4 RBM39
ILF2 AL353699.1 SCPEP1 ADPGK LFNG FAM13A AL358072.1 LINC00635 MIR645 FCGR3B AC062015.1 CASP8 ENSG00000273432 ENSG00000267188 ANKRD39 ZNF479 ITGB7 CFAP61 MARCHF11-AS1 COQ7-DT COL26A1 CD19 ZNF850 FAM81A ENSG00000239736
AC016933.1 WNT5B LINC01973 NSA2 FLJ38576 RNY4P6 ENSG00000257773 TRBV7-5 AC068790.3 MRGPRX13P RC3H2 MIR3190 LIF-AS1 LRTM1 GALNT15 EPS8L1 CYMP LOC124900238 SREBF2 ENSG00000233639 GXYLT2 TZMP1 DHX9 BACH2 ENSG00000240875
TTC39C LINC00327 ELMOD2 CATSPER2P1 AC007881.3 THAP3 RPL21P96 C1QTNF6 ENSG00000265060 CLUL1 LINC01433 GRB10 CDIP1 RN7SL371P ZNF337 TPK1 PTTG1 EDEM3 CDCA3 TMEM203 LOC100419830 TLE5 RORA-AS1 GRM7-AS3 MKNK2
MMP15 RHOBTB3 TAFA1 FOSB TAF9 CITED2 RAPH1 SHISA2 VPS11 SEC23B ENSG00000231978 AC011731.1 PACSIN2 HOPX RAB7A HRG COL9A1 TNS4 TAF10 LOC107986837 MTIF3 INO80B-WBP1 EFHC1 DNAJC6 SEPTIN2
PLA2G5 PNISR DBF4B ENSG00000258956 FER1L6-AS1 ENSG00000278013 ZIK1 LRRC28 C12orf42-AS1 MINDY1 PSMA1 HOXA-AS3 WDR35-DT PRICKLE2 PHF20 LINC01730 OLFML2B VCP ENSG00000235912 ENSG00000227540 ENSG00000204872 DMKN RCAN1 GNG12 MOGAT2
LINC01877 STK24 SYMPK CLOCK SDK1 DCSTAMP OOSP2 TAX1BP1 CD59 OMA1 SNRNP70 ATP23 MICALL2 CLXN AC022784.3 HMGB1P13 SLC20A2 AC245014.3 DBT MANEA-DT NPC1 MIR4665 CCPG1 YBX1P7 PRPSAP2
DLST HSPA1B POLRMT IL4R CDRT15P3 DGCR2 MIR30D ENSG00000277611 LINC02391 MYT1 ZNF133 LOC645967 SPTAN1 CYP2E1 GINS4 LINC02289 EIF4E ENSG00000249679 COX7A2 AGAP3 GAS2L3 ACTC1 LAMB1 NR1H3 SPO11
KRT1 ZNF510 HMGB1 RMND1 ENSG00000251108 ENSG00000229666 AOX1 HOXA3 PI16 ENSG00000267001 BARHL2 EIF4G2 CBFA2T3 ENSG00000234122 TRIM2 MIR6508 ENSG00000249494 MRTFB NAIP AC010632.1 GPT PLA2G6 GUK1 TIFA CWF19L1
SOCS5P2 ENSG00000228958 CBX5 ENSG00000145391 MGAT5B RNA5SP240 AC025437.3 SCP2 POLR1B AL160408.3 INPP5B MIF4GD-DT DELEC1 ENSG00000275756 AL450306.1 PIDD1 HK3 UBE2L5 DOCK10 ENSG00000270969 ENSG00000279286 ENSG00000280400 ENSG00000267552 VPS41 TLR1
ELMO1-AS1 CEP97 RNU6-919P SMYD2 AC108462.1 LOC124904963 ENSG00000196826 AC005304.2 TMED4 NTHL1 ENSG00000279201 KMT2D IFT25 CALM3 ATP6V1G2-DDX39B NAIF1 ENSG00000259775 RNU7-115P TTC39B RNU6-497P KLHL40 CCS LINC02169 LPXN LOC100420647
DTX3 PCGF1 SEPTIN11 PALM2AKAP2 BTG2 MIS18A-AS1 GTPBP1 CNOT4 AC020765.2 WASH2P TTC9C LINC02316 LINC02613 PTPRG SLC2A12 GPC3 TRIM27 ENSG00000272741 EIF4E2 HLMR1 C6orf136 AL034428.1 AC005393.1 NIT2 STARD10
EPHA10 NFE2L2 AGBL5 AC106052.1 LOC105370635 ENSG00000231170 TOMM70 LL0XNC01-250H12.3 IL5 APLF NHSL1 SCN1A OXR1 INMT-MINDY4 PTPN4 METTL8 ZNF484 AL139161.1 KLC4 TRPC1 PRR5L PLB1 CCDC71 MIRLET7I COA5
SEMA3C ENSG00000270435 HIRA CACNB4 PF4V1 GCC2 MT-CO3 ADORA1 AL449266.1 RGS12 ARHGEF40 MDH1 WEE2P1 HIF1A FMR1 PCK2 ZNF34 AC006504.7 TMOD4 DMTN TNS1 NUDT6 PDCD6 IL12A-AS1 SLC8B1
MYO18B LPAR1 CDKN3 AJUBA MLF1 STIP1 ENSG00000241721 IP6K2 ENSG00000256004 PTPRT-AS1 GTF3A PSTPIP1 RSBN1L RPL7AP83 ATP5F1B BORA PHGDH TRAPPC6B B4GALNT3 ENSG00000258101 TXLNG LTBP3 MYO19 ENSG00000255872 ENSG00000250362
F2R ENSG00000280893 ENSG00000236168 ZNF25-DT CDPF1 JTB-DT EBLN3P DRG1 PDIA2 OSER1 TAPT1 AGPAT5 SSR1P2 HTR6 AC025048.1 ENSG00000234193 ZC3H8 MIPOL1 RNU6-788P AL353708.1 ENSG00000259905 AC022858.1 FBXO16 BTF3L4 HMBS
NAE1 MIR3154 ACOT11 RNF114 SIPA1L2 CHM FAM124A LINC02550 PPP1R21 ZBED11 RASAL2 RNA5SP19 KRTAP5-14P TNS2 IL10RB NAV2-AS5 DPM1 ENSG00000200895 ENSG00000276100 AC023481.1 P4HB PDE11A CIAPIN1 ENSG00000219298 VPS35L
SEC14L1 HBAP1 OPRM1 USP39 RIC1 ANKRD1 SMAD9 ENSG00000283143 ELMOD3 MRPS15 LRP8 ZEB2-AS1 ENSG00000249435 LILRB2 MAP1S JKAMPP1 H1-1 SUCLG2-DT NTRAS ENSG00000254979 TRMT13 ENSG00000240291 SCAPER MIR151A ZMAT2
SRA1 LRRC8D PRPH AFTPH AP001208.1 MIR1200 ENSG00000237938 CAMK2B ENSG00000204060 ACVR1 APPBP2 TSPAN31 RHOQ LOC115308161 ZPBP2 GABRA5 PCAT18 DFFA ENSG00000241069 SNTG1 AC073314.1 BMS1 ENSG00000254014 CC2D1B ENSG00000266910
CENPQ ENSG00000118903 MCM8-AS1 BCL2L1-AS1 ATP13A4 ATF7IP MRPL18 ENSG00000204072 CD33 RPS15A SUMO4 ENSG00000248861 NFU1 ENSG00000238287 CAP2 CCNY ENSG00000229948 ENSG00000225839 LINC01206 RPRD1A UBA5 VIM-AS1 ZSWIM8 ENSG00000279164 COMMD3
ENSG00000236686 ENSG00000186184 SASH1 NPM1P40 DANCR MIR3609 MYL12A ENSG00000258671 DLGAP4 RNMT ENSG00000203761 RNU6-1213P ELOVL1 RN7SL525P ENSG00000277041 COLEC11 AC239868.3 MIR199A2 MIR1289-1 DHX32 PLA2G2A PTPRF ZNF623 CCDC24 MYBPC2
ZMPSTE24 AC134043.2 AL445228.1 ENSG00000281808 TSC22D3 NMNAT3 ENSG00000245552 RPL7AP6 BLOC1S1 SLC35B1 ENSG00000228054 EIF3F ENSG00000256385 PSPC1 RPL7 AC091987.1 SYN2 SUPT4H1 NEK2 MTMR1 TNFRSF18 EFCAB7 AL020997.2 FBXL7 MC2R
CPPED1 ENSG00000256148 ENSG00000232559 CEP112 TADA2A MTND1P11 ENSG00000203462 TSPAN12 RNU6-499P ZFAND5 LRBA ZNG1F DYNC1I2 PSMG4 BRINP3 OSBPL9P5 TPM3 CHST12 NMT1 CPNE1 MYO7A ST7L KLF7 SNHG5 TAB2-AS1
MIR4531 RNU4-2 TRIM47 ACNATP LSM5 TEX47 TENT2 ENSG00000280734 LBX1 FKTN PDGFB CXorf65 VGLL4 POMT2 ATXN2 KLHL27 YBX3 MAP2K5 USF2 ADAM30 FANCI CCDC150 STX1A ENOPH1 CHMP1B
BX470209.1 UTP3 ENSG00000231113 MIR4255 ZNF765 EYA2 GTF3C2 FXYD6-FXYD2 EEF2 AC022001.3 ENSG00000279271 CTSS SLX9 GORASP2 COX6C ANAPC5 ENSG00000258503 DIS3L-AS1 GFUS ITPRID2 SNAP23 LAG3 LYAR HSPE1P26 ENSG00000230789
AC008080.2 POLR2J3-UPK3BL2 AIMP2 AC074286.1 LMBR1L ENSG00000254063 PARP4 PIK3CD MTA2 RIMOC1 PRSS56 ENSG00000256963 BTG3 Z82244.2 CSF3 RN7SL649P PLCE1-AS2 TMEM198 SFPQ EXOC3 ENSG00000227038 PDE4DIP PDLIM3 SPHK2 SS18
PCCA SERPINE1 RAET1E-AS1 CTBP1-DT GATAD2A PLOD3 PCSK6 MIR6079 NSL1 RBM12B DHRS3 ENSG00000234233 ENSG00000268580 ART2BP SLC16A3 NAMPT MRPS18A TMSB15A NID1 PIGV EHHADH ATP1A1-AS1 IL12RB1 ENSG00000267658 CISD2
SNHG29 Z95114.4 USP3 OAZ2 THOC5 ENSG00000277764 BMP7 ENSG00000279708 TBC1D24 SLC22A4 RUBCN ENSG00000258301 SLC25A10 TMEM234 TMEM183AP6 SPG21 C1orf105 ARHGAP40 AC007100.1 DNAJB6 RINL CTNNBIP1 SLC35D1 ENSG00000186047 TAPT1-AS1
ENSG00000263934 ENSG00000266929 CCNA1 ENSG00000233661 TMEM278 DIAPH3 HDAC9 SBNO2 CENPPP1 ENSG00000271576 SUGT1 ARHGEF12 RNU6-78P MRPL13 AC233992.3 ENSG00000224094 ENSG00000228446 CARF COG4 ALPK1 WNT5A BRWD1P3 COLEC12 SLC38A6 MYRF
ABCB6 AC234917.1 VXN AMZ1 AL162726.1 FAM131A MREG CCNYL1 ENSG00000270008 HSCB RPL10P13 LOC124900321 ENSG00000230821 PCDH7 PSTK METTL1 ENSG00000238059 UBN1 TNC ENSG00000238022 SETDB1 QARS1 MTCL1 FKBP14 TWSG1
AGO3 CD8A ENSG00000167459 ENSG00000251131 CNOT9 ADCY4 AC092296.4 PDIA4 SNORA11F ENSG00000232096 RNF25 MTERF4 HIPK2 LAMTOR5-AS1 LOC107986494 RNU6-681P SPATA3 ENSG00000277694 MIR103B2 DLC1 ENSG00000241592 TMBIM4 SVIL-AS1 GLI4 NSMCE2
FAM3A ZNF789 TAB1 MPP2 LAPTM4A HSPB2-C11orf52 ACVR1C ZBTB5 CCDC184 SLC19A2 ENSG00000268107 CFAP298-TCP10L TNRC6A LRRC52-AS1 PCED1A MUS81 SMCO2 SDHD LOC124900372 TIMM44 BIRC3 TKT RNU6-147P COX8C NXF1
AKAP1 ACACB ENSG00000275827 AC010327.5 SAMD11 LOC101060000 PITPNM2 FBH1 SELENOF PPIAP68 GAS5 TRIM3 DDIT3 SH3YL1 AC010761.4 UBE2Z SNORA21 SELENOH HTR3E LRWD1 NMD3 N4BP2 AC243830.3 SOD3 MIMS2
SFXN4 MIR3139 ENSG00000269741 ID3 CALCOCO2 RAB12 ENSG00000216775 TRIM5 FBXL8 RPL12P12 AC064871.2 INHA MIR4759 ELOVL3 ENSG00000180385 ENSG00000248227 AC009309.1 ENSG00000230398 RASSF7 ASNS KCTD3 ENSG00000223745 ENSG00000249735 EGFR-AS1 AL136164.1
MRPS9 ENSG00000255234 ENSG00000259544 ENSG00000272888 ENSG00000197182 EGLN2 WDR11-DT OR13C6P GTPBP3 PON2 AL035250.1 ZNF438 RPS2P46 DESI1 LRP6 RAB3GAP1 NEURL2 ATP6V1A WRAP53 PARP6 ENSG00000272721 PLPPR4 CDK8 RNU6-844P GPHN
SCAND3-AS1 IGF2R AL512604.3 TRIM50 CIRBP RNA5SP241 SNAPC5 TUT4 PDXP ENSG00000261416 SEMA3A AKR7L CEP57 ENSG00000234036 ING5 ENSG00000252249 PTH2R CPSF4 MIR7845 TAF12 MON2 ORC4 LOC105379311 CDK18 CEP57L1
DMP1-AS1 PSG7 ENSG00000258666 ENSG00000250651 AC118754.2 GTPBP2 UBE2Q2 ENSG00000238755 ENSG00000243635 LINC00504 RNA5SP325 CATSPER1 AC002128.1 XRCC6 AC087289.5 GLYATL1-AS1 KCND2 TPRA1 TFB1M MYL11 AGTPBP1 PLAGL2 ENSG00000224238 OSER1-DT SPECC1P2
OXSM ATOX1 ENSG00000264058 POPDC3 GIMAP7 ANKRD13D DAG1 FAM111A-DT FRK OSGEPL1 WRN ENSG00000242536 SLC35F2 CASC3 TRIM17 HSD17B7 LINC02615 TRAPPC11 XRCC2 AC022893.3 AC016700.3 STARD3NL CCNO ENSG00000203825 LHFPL2
ENSG00000225742 AC013644.1 NCSTN AC011933.4 ABL1 MIR5088 ZP1 ENSG00000171570 FIS1 IL17RC CSNK2A2 L3MBTL1 ENSG00000198948 ENSG00000224311 U2AF2 OXNAD1 RPL36 TRIM39 HOTAIRM1 SNORA44 AGBL1-AS1 ENSG00000256827 ASXL3 PRKCZ PIGF
ENSG00000255073 RNF17 TIMM9 AL391863.2 RBM20 MUSTN1 ENSG00000226522 MIR193BHG NEGR1 CDAN1 AFG2B NEU4 ENSG00000186076 SDHAF3 PDZK1IP1 ZNF594 AHCY PRH1 PAIP2B ENSG00000264029 ENSG00000260157 AL136501.1 ZNF223 ENSG00000226160 PRPF38A
ENSG00000257818 L29074.1 DIS3L ENSG00000234567 PFDN1 DCAF17 GRIA2 HOXC4 FTLP20 SCD5 IL6ST CSTF1 AL160291.1 SLC1A3-AS1 OR7E91P ABCC9 AC130456.4 AC027277.1 VGLL1 GSTZ1 ZRANB2 AURKA KLC1 HMGA2 LOC124906551
METTL18 SH3BP2 LINC00173 ZNF584 TRAP1 CAV2-DT ENSG00000248794 ADAMTSL4 NAA60 OBSL1 EXTL3 RNVU1-4 ZCWPW1 EIF2B3 CRNKL1 HEXIM2 ENSG00000216621 ENSG00000230299 CCNH AL445490.1 MT2A ZC3H13 PAQR3 STRAP AL158835.2
ENSG00000279656 AAMP SRPRA GRN PGRMC2 SNUPN ERCC5 RN7SL19P SMG1P1 ENSG00000243193 MTCO3P12 ARL6IP5 TNFRSF13B TMEM40 KIF1B SDR39U1 RN7SKP241 RNU6-398P ENSG00000279628 DDX19A STRBP SNORD114-14 ENSG00000256835 ENSG00000213018 PUM1
CUEDC1 IRX5 RPL9 LINC01538 AC090206.1 FRG1 TBPL1 UBB AC000403.1 AGPS LOC100271832 LOC101927908 ARID4A GEN1 ALDH1A2 DHX15 PLEKHA7 RAI1-AS1 AC110769.2 ENSG00000253887 DALRD3 MSI1 MRPL34 HCFC1-AS1 LOC105371956
UQCRB-AS1 GOLPH3L GSTO1 NUBPL GRM7 KRT7-AS ARV1 MCM4 POP4 ENSG00000229900 ENSG00000259564 NELFE PNLDC1 CRYAB LOC124900192 PRCP KCNAB3 CD37 SNAI2 KCNIP4 PHC2 RNU7-103P ENSG00000259370 ANKS1B COASY
POLDIP3 NOXO1 ATG16L2 SRCIN1 C10orf67-AS1 PBK AC097724.1 ZBTB11 KLHL20 LOC124903372 CAPN1-AS1 RN7SL452P VMP1 AGPAT1 BAIAP2 FAM174A RNU6-300P ENSG00000226962 AL358075.1 PGAM1P5 GPI DHX57 ST8SIA1 ENSG00000228750 SNORD113-3
MLXIP KCTD8 METTL5 ERMN POLK ENSG00000260274 CDCA4 UTP15 ATP5F1A KDELR2 ENSG00000278215 LOC124900201 ENSG00000124097 THADA PLEKHM1 LOC102724877 TBXAS1 ZNF775 SLC66A3 TP53RK MAGEC3 SIDT2 HORMAD1 TMEM71 KRT222
GATAD1 IGHVIII-2-1 AC008869.1 ZNF219 ENSG00000249363 PPT2 CARD10 RN7SL174P ENSG00000260735 AL355306.2 PLXNB1 LOC124905150 PSMD9 ROBO2 ENSG00000281472 MIR33B OTUD3 KLHL21 TCF23 ACSS1 AL604028.1 TRAPPC3 DOLPP1 TRIO AC005736.2
CBX8 SLC26A11 GALNT1 CCND3 ENSG00000233367 ATN1 ENSG00000279742 PITPNM3 SBNO1 ENSG00000253496 TMEM41B ENSG00000236504 PLEKHG4 MIR6781 PLPPR1 AL049651.2 ENSG00000204365 SNX19 YME1L1 NANOGP3 RPL31P19 ENSG00000272639 LINC01779 ENSG00000224834 MARF1
ENSG00000259459 ENSG00000214298 AGO2 SRP14-DT AL136985.2 ENSG00000257159 SLC24A3-AS1 AC016382.1 SYNE1-AS1 THRAP3 ENSG00000228404 C2CD5 ASXL2 ENSG00000273252 ZNF618 GAS1 RPS27L SLC25A40 SLC30A4 ERCC4 ENSG00000237436 TCF7L2 CNGA3 CYP3A4 PSMD2
ZNF668 SNORD84 PNKD ENSG00000218198 CHGB RCBTB2 LNPEP KMT2A FAM114A2 SCMH1 AC011456.1 ENSG00000257169 CHRNB4 TMEM161B ENSG00000197536 RNY3P12 CDRT7 INO80B SGO1 WDR86 NDST4 EPC2 COX5A ENSG00000182722 ANKFY1
ENSG00000283138 BCAN-AS2 ATF6-DT LOC124904917 LINC01562 FILIP1L LINC00687 SP2 SLC25A51 ANXA11 STK4-DT NUBP1 ZRANB3 SAGE1 L34079.2 ENSG00000221081 ENSG00000257830 AL360270.3 TMEM184C C1orf21-DT IPO7 AC025580.3 SNORD100 RPS5P6 ZNF321P
CBR4 AMOT NFYC AL357558.1 CYTIP MRM2 PARL AC012442.2 PDCD2 SLC25A24 AFF4 DLEU1-AS1 TM7SF3 IFITM5 TMEM101 AC135279.4 ENSG00000174495 KHDC1L ENSG00000263252 RPS27AP11 RABL3 ENSG00000234460 B3GALT2 ENSG00000204055 CYP4X1
LINC00957 ODF1 ATG10 AP000941.1 ENSG00000250061 EDC4 TAF4B APOBEC3C MIPEP SLC35B4 SUMF2 ARGLU1 GSTM4 IBTK BEST3 NUDT16L1 KLHL22 IL23A USO1 HS6ST2 IL20 GBE1 MBTD1 LOC101928053 LINC02054
REL ANAPC4 PAX8 SIKE1 CCDC32 RARA ENSG00000233644 FUCA1 ADIG COX10-DT LINC01739 SPAST RPLP2 RPL32P7 AC087894.2 ARL2-SNX15 RN7SL16P KNL1 SOX10 HES1 DYNLL2 TYW1B ATXN7L3-AS1 HPDL PLA2G4C
AC098828.2 ENSG00000279716 ASS1 EPM2A CDC27 AL355297.3 SIX5 ADCK5 LOC102723566 CCT5 ENSG00000267375 SMYD3 MIR3180-5 MOV10 RBL1 AC006441.1 NUP214 EXTL1 RPRD1B CISD3 CDHR3 TXNDC12 EIF4EBP3 RTN4 ABCD3
DCUN1D3 ADGRF3 DEGS1 GPRC5C CAPN15 ZNF684 ARF3 PKD1 ZNF839 ENSG00000227015 FPGT-TNNI3K ENSG00000267740 MTFR1L RN7SKP110 ENSG00000250560 HOXD3 VTI1A SLC12A6 FALEC LOC124904880 TEX14BP FGF13 ZNF428 ADSS1 SLC38A12
WDR20 MIER1 ZNF782 TMEM274P TUBAP10 FCSK MFN2 RUSC2 AC079942.1 CCDC83 CEP295 PITPNA TRIM69 ENSG00000258896 ENSG00000235513 INO80C PRP4K ATP11B MYO9B MED12 AK9 CES2 RPS4XP8 COX11 COPA
GSPT1 PGPEP1L HEPACAM2 GPAT4 TTC19 PHLDB2 AGBL1 MEGF8 DBR1 IGFBP2 NADK2 CSPP1 FAM120AOS RANBP2 PRKAR1A ENSG00000213150 CPLX3 INKA2-AS1 TMEM50A M6PR P4HA2 EMX1 ENSG00000273062 HMG20A RNVU1-34
ADCY3 USP33 UGGT1 STRA6 COMMD1 LINC02317 MIR4667 ELMO2 SLC16A1 LAMA2 ENSG00000228327 ZBTB25 ENSG00000224121 AC092669.1 UBA2 PDE6D CPT1C LINC02453 NDST3 DECR1 MIRLET7IHG DRAM2 AC009831.1 TRIM52 LOC101929718
AC078880.1 MID2 CXXC5 RNU6-559P ENSG00000236527 LETM2 PPP1R18 ACTN4 AC008632.1 HAO2-IT1 THAP12 ARHGAP29 ENSG00000257155 ENSG00000245059 BTBD8 CYB561A3 KLHDC2 AC007228.2 TMEM134 AC068234.3 ENSG00000271040 AL391988.1 LMNTD1 ENSG00000246334 ENSG00000234703
DLGAP3 OGT ENSG00000229431 CDH24 GMPPA ADAM20P3 MBD2 JTB RPLP0 PRR19 NCEH1 ENSG00000281039 CHST10 ENSG00000248444 PGBD5 RPS26 TSLIG1 TLCD4-RWDD3 RPL5 TRAPPC14 ART3 C1QTNF12 RNA5SP157 SLC26A9 PYCR3
ZNF292 LARP6 MRPS9-AS2 GARS1 NET1 AL590483.2 GSC ANKMY2 TSPYL1 AC145285.3 TPT1P3 CATIP ELMOD1 PDP1 B3GNTL1P1 ATP6V0E2-AS1 SCN8A CARS1-AS1 PDCL3 WNK2 HJURP AOC2 AC005520.5 EXOSC2 ANKRD29
ZCCHC7 ZNF114 ENSG00000231907 SMARCD2 CIITA ZC3HC1 CCDC169-SOHLH2 POLL TNPO2 ILF3 FBXO22 SEMG2 AC004854.2 TTLL6 SEPSECS GLCCI1 ENSG00000276375 ANKRD37 AC004908.2 ENSG00000259424 LINC00426 CHLSN ENSG00000239281 ENSG00000188459 ACAP3
PACRGL CD68 DNASE1 ENSG00000181222 ENSG00000205414 UBA6-DT ZNF334 PHF6 MCM3AP KBTBD6 EEF1DP2 NUMA1 MIR548AW RWDD3-DT IGHMBP2 VPS26A LINC02042 EPB41L4A-DT STAT3 PABPC1L CTSB ENSG00000226535 PTPN22 TRBV13 ABCF1
PTRH2 PYURF MRPL46 IGKV1-12 RIF1 ANKS6 NAPA RAD51B PRAMEF31P ERCC6L2-AS1 RPL23AP5 LINC02652 MAP1LC3B2 EPCIP LINC01444 PA2G4 AC104777.1 AC005540.1 AC000067.1 AVL9 CLMN BTN2A3P ENSG00000263020 RNU6-1277P RPL10P17
AC005082.1 LNX1-AS1 ENSG00000228928 ENSG00000283221 COL3A1 NCKAP5L FBXO9 RBM44 RAVER2 SSMEM1 CINP ARMCX6 NOX5 AP001350.1 GRAMD1B HDIP1 DOK1 LEPROTL1 BCL3 RPS29P32 MAPK10 NTSR2 SP4 ARMCX1 SLCO4A1
AC008875.1 RRP36 OR9A2 ENSG00000233038 GAS1RR ATM ENSG00000233098 TRBV10-1 SULF1 AC007938.1 ANGEL2 FERMT2 SFN CNOT1 LOXL4 NEUROD4 ENSG00000228393 RPL34P35 TTC23 THEMIS2 AC015712.7 INTS8 P2RX3 CCNT1 PELI1
LINC02145 ENSG00000254610 GREB1L-AS1 ENSG00000267360 ZNF567 AC007601.2 AC127496.6 BRDT KIAA1217 LINC00639 ARSG ENSG00000256377 DUS2 PTGES3L TMEM86A RPL36AP32 ENSG00000215447 BCO2 C9orf40 AC090912.1 ENSG00000268266 TBKBP1 OXSR1 SLC5A9 TMEFF1
MAPKAP1 HECW1 GARIN5B AL117335.1 TSPYL5 HOXD11 ESS2 LOC100129344 ENSG00000234043 LINC-PINT PGM1 MORN2 RNU4-41P RMND5B LOC100419318 ENSG00000234999 TARDBP CP CBY3 TOP3A ENSG00000273537 RMRP SKIC8 TEX9 DRC11
LOC93429 LOC124902076 CNGB1 GLRX5 AC022784.6 AC099788.1 TTC29 ELOB COMMD6 ENSG00000237979 REEP5 TCTN1 AL035071.2 FILIP1 ENSG00000240050 AC005597.1 KRT16P1 ZBTB8B ASNSP3 FOXO3 ENSG00000253720 PSG11 PROSER1 B3GALNT2 AC006148.1
EPHX2 ENSG00000283576 HIGD2A LINC03021 ENSG00000224235 RNU1-72P PALMD ATP6V1E2 PANK2 SNORD82 ENSG00000223813 THYN1 MTRFR FTH1 ENSG00000259642 ENSG00000255104 DRAP1 MTMR7 ANTXR2 ENSG00000259080 LOC101927608 ENSG00000260778 SETD5 ENSG00000281641 ZC3H7A
DIDO1 AP006248.4 MED24 PAMR1 LRRC41 LOC101928254 RASGRF1 ENSG00000258752 ENSG00000182109 ABCF2 USP47 KRT6B HRH1 NCDN NAA30 FOXN3-AS2 SSR3 SORT1 LRR1 ATP6V0B PRR15 AC003982.1 YARS1 ENSG00000213590 ENSG00000264340
CLTB AC007250.1 QTMAN LINC02226 FEZ2 AJ009632.2 PDZD9 SV2A GVQW3 VSIG1 USP15 MIR6124 ENSG00000251537 TMEM205 C14orf39 AC095057.2 LINC02210 HNRNPA3 PNP AC073283.2 THAP6 AP3B2 MIR338 GSTCD LTK
SETP6 HEXIM1 USP14 SNRPA1 SPESP1 ENSG00000270866 LOC101927661 TAFA2 RBBP8-AS1 NCKAP5-AS2 HSD11B1 CIB4 ENSG00000275592 ENSG00000232909 PCLO MECR LINC01981 LOC730668 AC034102.3 RPS3AP26 SERTAD3-AS1 YDJC TOR1AIP1 NCAPD2 AC009271.1
STXBP3 ENSG00000227775 PTOV1 LOC124900517 SDCBP IRAK2 KYAT1 GCLM FCF1 RBM45 AC131274.4 ENOX2 PDRG1 SCARNA2 KIF19 PRSS47P LOC107986453 AGL ENSG00000249539 EPHB3 EFNA4-EFNA3 LRRIQ3 LDLRAP1 PIGH NDUFS7
XXYLT1 SLC9A2 MAGI1 LINC01963 USP25 ENSG00000205464 AC027644.3 AP3M1 JAML FBXO48 TXNRD1 DNM1L AL356481.2 CATSPERG BCAP31 ENSG00000281282 DYRK2 DPF1 SMAD1 N4BP2L2 SNRPB2 DDX51 RNU7-27P LRRC49 CORO1C
OR7E94P RB1-DT BCAS3-AS1 CWF19L2 REPS1 C19orf25 ENSG00000234281 CCNP ENSG00000234535 MZF1 MTND1P36 SCN3B CABLES2 RPRML IFNAR2 TLCD1 PITX2 FAM185A RN7SL614P RNA5SP354 ATG101 ENSG00000274154 MTREX ENSG00000280440 PLGRKT
NAPEPLD SRCAP PYROXD2 TOMM7 EIF3I IL20RB TSG101 VSIG10L LINC02140 LRRC27 AC087222.1 LRRIQ1 ITGA5 PLCD4 SNORD14D AL445307.1 POLD3 AC123768.2 MIATNB LMBR1 ENSG00000245694 SNORA78 PPL SNIP1 ENSG00000250602
AKAP9 ATF6 NTRK3 NECAP2 B4GALT3 ENSG00000261496 ASRGL1 CEP126 ENSG00000253623 SH3BP5-AS1 LSM8 ABHD17B ISOC2 RNA5SP89 SGTB POU2F2 LINC01858 CTSK ENSG00000248830 LINC01169 ENSG00000255432 PDE8B CFL1 CHMP3 ELAVL2
